Transcription factor: ZNF418 (zinc finger protein 418)
Species: Homo sapiens
Database: ChEA3 tissue library, brain
Content: genes co-expressed with the factor in samples of this tissue

Co-expressed genes (300):
TIGD1 ZNF638 KLHL24 PPIP5K2 THUMPD1 ZSCAN30 BLOC1S6 BIRC6 FRK GPATCH2L MIPOL1 ASTN2 RPAP2 IL1RAPL1 CPLANE1 WDPCP AL023806.1 SNX13 FAM241A USP9Y APOL4 LDHAL6CP MORC4 AKR1B15 ATP9B
RP11-124L9.2 ANKRD36BP2 KPNA5 SMG1 ADGRB3 TTC3 CYSLTR1 TMEM212 HACE1 TMEM182 PPP1R9A KMT2C ASB3 EIF4E ERVW-1 TMEM45A TFPI TRAPPC3L RAPGEF2 MATR3 ARHGAP15 OGA VPS13C REV3L SULT1B1
SMG1P1 XAF1 CFAP69 NBEA RGPD6 SFT2D2 FAT3 B4GALNT2 MED12L PARP15 ZBTB37 INTU FRYL NXNL2 TAOK1 PTPN4 KCNE4 AKT3 HTN1 EFCAB6 FNIP1 CHD9 RALGAPA1 ZFYVE16 UGGT2
NEDD4 DMD ZC3H11D MCTP2 VPS13B HTN3 RDH16 OGT SMG1P3 TPH2 NTRK3 PPP1R12A ARID1B ZNF460 GADL1 ARHGAP5 TLK1 N4BP2L2 KYNU CSPG4P12 FAM171B RIMKLB ATP10B TCF4 ZNF417
TANC2 ZNF780A RIF1 ORC4 FSIP2 ABCC9 ZNF483 TTN UBR2 ZNF471 SEPTIN7 VCPIP1 PHIP DZIP3 CTD-2554C21.2 CFAP54 KCNH7 TBC1D8B WRN ARID2 ANKRD36C C4BPB CDKL5 ZNF292 SLC38A6
CAPS2 DEPDC5 SESN3 PCM1 DNM1P51 SHC4 CSMD3 AC008072.1 MAP2 ZMYM2 SLC39A10 FTO TP53BP1 USP33 MPPED2 DNAJC10 RFX3 LRP1B NPAP1 RGPD5 KCNV1 RP11-98J23.2 FAM228B IGFL4 ARMC8P1
WDFY3 BAZ2B LRRC7 UBR5 ABO HELB DMTF1 SSBP2 EPHA6 AP002962.1 DPY19L2P2 EYS NUDT3 NOPCHAP1 DDX6 HERC1 SPATA6L HTRA4 DST KANSL1L ALG10B MPDZ AASS OR1L4 DNAH7
NDST3 HECW2 KLHL28 CFLAR REXO1L1P RABGAP1L RB1CC1 ADAM32 DDX3Y PTBP2 RP11-153M7.3 SHPRH ANK2 RP11-484L7.2 TRPM7 ZCCHC7 SHISA9 C9orf72 CCDC125 ZNF518A SLC35F1 FGD4 DDX5 SMG1P5 CLN5
PUS7L FCRL5 UBE3A MMS22L MYORG TNRC6B PCMTD1 SOD2 DELEC1 ACSM2A RPL32P28 BMS1P1 PCNX1 OPHN1 FUT9 ANKRD36 SZT2 ACOT11 PPP1CB CYB5R4 CEP350 ABCA9 WDR17 ABCA6 JMJD1C
RP11-749H20.3 EGFEM1P STON2 CCDC88A TNIK ANKRD10 AGO3 TSC1 ALPK1 RYR3 CCNT1 NAA25 SREK1 UBA6 POU5F2 SPAG9 FBXO15 BRAF LCLAT1 ATM PCMTD2 PCDH11X PHC3 EPHA4 GPBP1
MCF2L2 MPHOSPH9 ZYG11B GRIA2 ODF2L UTY NLGN4Y HAPSTR1 MAGI2 THRAP3 PGAP1 HYDIN2 CCDC14 KLRD1 RP11-572P18.1 ZNF37BP DNAH6 CSNK1A1 NRXN1 CNTNAP3B ITGB8 DIP2C-AS1 RO60 SBNO1 RANBP2
ZDBF2 BAG4 RANBP17 CSMD1 XRN1 SCN1A JMY CCSER1 BLTP1 PTPN20 PCDH9 ZNF519 BTBD8 STOX1 KIAA1328 MBD5 HELZ NAV3 MDM4 MAP4K5 JAKMIP2 TRIP11 ZNF736 MACF1 MTPAP
